microRNA: mmu-miR-431-3p
Species: Mus musculus
Database: DIANA-TarBase v9

Targets supported by HITS-CLIP (1):
- Otud4 (OTU domain containing 4)
